# spleen white pulp

Organism: Mus musculus
Source: Alliance of Genome Resources curated wild-type expression
Aspect: anatomical structure

Genes expressed here (54):
- Acvrl1 (activin A receptor, type II-like 1): (TS28, knock-in reporter)
- Adamts5 (ADAM metallopeptidase with thrombospondin type 1 motif 5): (TS28, knock-in reporter)
- Adgre1 (adhesion G protein-coupled receptor E1): (TS28, immunohistochemistry) PMID:9560474
- Adgre5 (adhesion G protein-coupled receptor E5): (TS28, knock-in reporter)
- Adipor2 (adiponectin receptor 2): (TS28, knock-in reporter)
- Aff1 (AF4/FMR2 family, member 1): (TS28, RNA in situ) PMID:9365243
- Arf6 (ARF GTPase 6): (TS28, RNA in situ) PMID:21069828
- Atxn3 (ataxin 3): (TS28, immunohistochemistry) PMID:15233999
- Bst1 (bone marrow stromal cell antigen 1): (TS28, immunohistochemistry) PMID:28340569
- Btg2 (BTG anti-proliferation factor 2): (TS28, RNA in situ) PMID:18195048
- Cd99l2 (CD99 antigen-like 2): (TS28, RNA in situ) PMID:12706889
- Cenpu (centromere protein U): (TS28, RNA in situ) PMID:23724000
- Chst3 (carbohydrate sulfotransferase 3): (TS28, knock-in reporter)
- Clptm1 (cleft lip and palate associated transmembrane protein 1): (TS28, immunohistochemistry) PMID:7547685
- Dtx3l (deltex 3-like, E3 ubiquitin ligase): (TS28, RNA in situ) PMID:18069692
- Epas1 (endothelial PAS domain protein 1): (TS28, RNA in situ) PMID:9178256
- Fn1 (fibronectin 1): (TS28, immunohistochemistry) PMID:7526952
- Fzd1 (frizzled class receptor 1): (TS28, knock-in reporter)
- Grk5 (G protein-coupled receptor kinase 5): (TS28, knock-in reporter)
- Gsk3b (glycogen synthase kinase 3 beta): (TS28, knock-in reporter)
- H2-DMb1 (histocompatibility 2, class II, locus Mb1): (TS28, RNA in situ) PMID:8774363
- H2-Ob (histocompatibility 2, O region beta locus): (TS28, RNA in situ) PMID:8774363
- Lats2 (large tumor suppressor 2): (TS28, knock-in reporter)
- Limk2 (LIM domain kinase 2): (TS28, immunohistochemistry) PMID:16399995
- Lmbr1l (limb region 1 like): (TS28, knock-in reporter)
- Lta (lymphotoxin A): (TS28, RNA in situ) PMID:7846035
- Ltb (lymphotoxin B): (TS28, RNA in situ) PMID:7846035
- Mapkapk2 (MAP kinase-activated protein kinase 2): (TS28, knock-in reporter)
- Mrc1 (mannose receptor, C type 1): (TS28, immunohistochemistry) PMID:9560474
- Mtmr2 (myotubularin related protein 2): (TS28, knock-in reporter)
- Napsa (napsin A aspartic peptidase): (TS28, RNA in situ) PMID:11575428
- Ncoa4 (nuclear receptor coactivator 4): (TS28, immunohistochemistry) PMID:20354146
- Npnt (nephronectin): (TS28, RNA in situ) PMID:11546798
- Parp1 (poly (ADP-ribose) polymerase family, member 1): (TS28, RNA in situ) PMID:18069692
- Parp14 (poly (ADP-ribose) polymerase family, member 14): (TS28, RNA in situ) PMID:18069692
- Parp9 (poly (ADP-ribose) polymerase family, member 9): (TS28, RNA in situ) PMID:18069692
- Pde2a (phosphodiesterase 2A, cGMP-stimulated): (TS28, immunohistochemistry) PMID:19506089
- Phpt1 (phosphohistidine phosphatase 1): (TS28, immunohistochemistry) PMID:19396692
- Ppm1g (protein phosphatase 1G (formerly 2C), magnesium-dependent, gamma isoform): (TS28, knock-in reporter)
- Ptprc (protein tyrosine phosphatase receptor type C): (TS28, immunohistochemistry) PMID:11575428
- Ran (RAN, member RAS oncogene family): (TS28, RNA in situ) PMID:20028981
- Rgs13 (regulator of G-protein signaling 13): (TS28, immunohistochemistry) PMID:12193720
- Rrp15 (ribosomal RNA processing 15 homolog): (TS28, RNA in situ) PMID:17163456
- Rtn1 (reticulon 1): (TS28, immunohistochemistry) PMID:33542915
- Slc40a1 (solute carrier family 40 (iron-regulated transporter), member 1): (TS28, knock-in reporter)
- Slc9a6 (solute carrier family 9 (sodium/hydrogen exchanger), member 6): (TS28, knock-in reporter)
- Sparcl1 (SPARC-like 1): (TS28, RNA in situ) PMID:9199668
- Stk17b (serine/threonine kinase 17b (apoptosis-inducing)): (TS28, RNA in situ) PMID:16517594
- Tgfbr1 (transforming growth factor, beta receptor I): (TS28, knock-in reporter)
- Tnfaip2 (tumor necrosis factor, alpha-induced protein 2): (TS28, RNA in situ) PMID:8106408
- Tspan32 (tetraspanin 32): (TS28, RNA in situ) PMID:10950922; (TS27, RNA in situ) PMID:10950922
- Vcam1 (vascular cell adhesion molecule 1): (TS28, immunohistochemistry) PMID:7526952; (TS28, immunohistochemistry) PMID:16836587
- Vsir (V-set immunoregulatory receptor): (TS28, immunohistochemistry) PMID:21768399
- Xcr1 (chemokine (C motif) receptor 1): (TS28, knock-in reporter)

Further genes annotated to more specific terms (13):
Bcl6 Itga4 Lmo4 Med1 Mybl1 Prkcq Rnaseh2a Rnaseh2b Rnaseh2c Smoc2 Tnc Zap70 Zbtb7a

Identifier: EMAPA:35809
Parent terms: part of spleen pulp
Child terms with annotated genes: spleen germinal center (9); spleen lymphoid follicle (6); spleen central arteriole (2); spleen periarteriolar lymphatic sheath (2)
